Organism: Homo sapiens
Source: CellMarker 2.0
Tissue: Blood
Condition: Peritoneal carcinomatosis

Marker genes (1):
- CD8A (CD8 subunit alpha): experiment (PMID 31171626)

Cell type: T cell, Blood, Peritoneal carcinomatosis
Cell Ontology: CL:0000084
Papers: Multiplex profiling of peritoneal metastases from gastric adenocarcinoma identified novel targets and molecular subtypes that predict treatment response. Gut 2019 (PMID 31171626)
